# ZNF385C (zinc finger protein 385C)

Organism: Homo sapiens
Source: ChEA3 tissue library, liver
Content: genes co-expressed with the factor in samples of this tissue

Co-expressed genes (300):
SAPCD1 CCDC180 L3MBTL1 TRPM5 TSGA10IP AC007875.2 CFAP92 TMEM18 RP11-496H1.1 FER1L5 GLUD2 AC010646.3 RP11-6L6.2 ZNF487 CCDC200 TMEM191C CACNB4 RP4-665N4.4 ATCAY C14orf93 KCNJ10 GPS2 ZNF969P RP11-551L14.8 USP10
TSPAN10 CHRNB2 POLR1HASP OPRD1 RP11-551L14.4 RP11-726G1.1 FATE1 AC156455.2 PLA2G4E HMGN2P15 SSTR2 CHST6 SVOP FAM238B MSH5-SAPCD1 RP11-480I12.9 RPS4XP11 AC138028.1 AC025335.1 RPL23AP87 CROCCP3 TEKT2 SLC25A51 RP3-449O17.1 RP5-1099D15.1
Z97634.3 HMGN2P46 RP11-113C12.4 SLC12A5 UBE2Q2P1 ZNF174 RP11-58E21.1 RP11-52B19.10 RAB28P5 METTL6 SLC68A1 C10orf143 LRRC8B AGAP10P OAZ3 ZNF286B VMA12 TMEM191A STXBP4 KIAA1614 HLA-DPA3 RP13-726E6.2 TMPRSS11BNL SLC71A3P KIZ
SLC16A6P1 SCG3 RP11-23J9.7 MOCS3 DNAJB13 NSFL1C SPNS1 AF003529.2 AC129778.2 DISC1 AC090954.5 COX20 RP1-52J10.9 RP11-260N14.1 U82670.9 ZDHHC4 WASHC2EP AC007326.1 AC005154.7 ZNF19 LASP1NB ZNF774 HLA-L BMS1P22 RP11-81A22.5
CHFR RP11-392E22.5 R3HDML MSH5 RPL13AP6 SNUPN RP11-43F13.1 CHRNA5 AC125238.3 RP11-59O2.1 ABC14-864958H18.2 NOL12 RP3-437C15.1 PTMAP5 SERGEF FAM86B3P RP11-639F1.2 CD99P1 LHX1 RPL23AP6 AC005255.3 SHISAL2A CCDC32 EFCAB11 CC2D2B
RP11-212P7.1 RIOX1 ZNF891 IQCC RP11-23J9.6 EXO5 AC097533.1 UBE2Q2P2 MYLK4 RP11-308D16.2 SPDYE18 C2orf92 UBOX5 PRIM2 TSPEAR LRRC37BP1 ZNF883 OVCA2 CATSPERZ NAA60 DOC2B FAM74A4 ZNF232 AF011889.5 CHRND
CYP4F33P RP11-160N1.11 LGR5 AC144568.4 RP11-435F17.3 RPL3L LA16C-306E5.2 ADIPOQ RPS10P16 TRPV5 CA5B RP11-96L14.7 RP13-638C3.6 RP1-283E3.4 RP13-512J5.1 RP11-746P2.3 CD101 TSGA13 ALDH7A1P4 DONSON RPL23AP57 SNRPCP3 EOLA2 RP3-454G6.2 ZNF205
BRI3BP RP11-252A24.2 RP11-795F19.5 LINC03124 PARGP1 KIAA2012 COX7BP2 RNF2P1 SCAND2P SAMD7 CTC-250P20.2 RPL13AP7 ZBTB32 RP11-159D12.5 SETMAR RP1-203P18.1 LRRC37A11P IFT38 SLC50A1 BCRP2 PIGBOS1 CR848007.2 RPL23AP53 RP11-96L14.8 AC000095.12
SULT1A3 KRTAP5-11 MED11 RAB3A LA16C-360H6.2 RP11-632K20.2 AC093642.5 SNX18P26 RSU1P2 KLRA1P RP11-848G14.2 ZNF383 KRTAP5-2 ANKRD20A5P SUGT1P3 TMEM231 PHYHIPL NBPF5P ADAD2 RP11-507M3.1 RPS4XP16 MED4 ST13P6 TBC1D26 ANKRD20A17P
SLC5A10 HNRNPCP2 LINC00674 RPL23AP52 ABHD16A NUPR2 CENPBD1P FRG2KP RP11-113D6.10 IQANK1 DCDC2C RP11-497H16.7 BEND3P1 REG3G AGAP7P NKAPP1 SP5 IQCH GLUD1P3 RP5-1068H6.1 RP11-96C23.11 AP000304.12 TMEM238L RPL13P6 RPL18AP3
RAB40A TMED6 XX-CR54.1 AC004381.8 RP11-1305N21.3 INSL6 AC005041.11 FAM238A ZNF718 ZSCAN5A SMURF2P1 RPL23AP51 PTMAP2 RP11-495P10.10 GS1-21A4.2 C1QTNF9 DIS3L2 ANKRD7 NKX6-2 TMEM44 CH17-39B16.2 C3orf86P RP1-159A19.3 INHCAP RPL13AP25
RP11-368J21.3 RP11-360D2.1 RPL27AP RP11-206L10.8 RPL23AP81 POLR1H SCGB1A1 TLCD3B GUSBP2 MATN1 WDR93 FAM153B LINC00680 FAM86EP VPS11 AC025263.3 ZFP92 SEPTIN7P6 FAM216A RP11-100G15.12 RP11-369J21.13 RP11-353N4.5 PPP1R2P1 RP11-553K23.2 RP11-643G16.4
